Organism: Homo sapiens
Source: Harmonizome dataset GeneRIF Biological Term Annotations
Set type: biological term
Association: gene-biological term associations from literature-supported statements describing functions of genes
Measurement: association by literature curation

Genes (63):
SLC22A2, CYP19A1, AMH, GSTT1, CCR5, FGF2, SCNN1A, BCHE, NCAM1, MMP26, IGF1R, GNB3, GRM5, ADIPOQ, TRIM5, COMT, SNCA, IL12A, SLC6A4, HTR2A, GABRG2, SLC47A1, F5, ERCC2, AGT,
CNR1, ACE, ABCC2, MAOA, SLCO1B1, DNMT3A, GDNF, PIAS3, IFNG, IL1B, SHBG, FOXL2, PER2, PIK3CA, GSTM1, GABRA1, CYP3A4, CETP, HLA-B, GJB6, IL6, PPARG, OPRM1, EGFR, SMAD7,
NOS1AP, SAA1, FAAH, TLR3, GJB2, ABCG2, BMPR2, EPHX2, CYP17A1, ABCB1, CYP2D6, SLC22A1, SOCS3

Gene list: users
